oogenesis (GO:0048477)
Homo sapiens, miEAA, GO Annotations indirect mature

microRNAs (358):
hsa-let-7a-5p, hsa-let-7b-5p, hsa-let-7c-5p, hsa-let-7d-5p, hsa-let-7e-5p, hsa-let-7f-5p, hsa-let-7g-5p, hsa-let-7i-5p, hsa-miR-106a-5p, hsa-miR-106b-5p, hsa-miR-1182, hsa-miR-1206, hsa-miR-1207-5p, hsa-miR-122-5p, hsa-miR-1224-3p, hsa-miR-1224-5p, hsa-miR-1227-5p, hsa-miR-1229-3p, hsa-miR-1233-5p, hsa-miR-124-3p, hsa-miR-1247-3p, hsa-miR-1250-3p, hsa-miR-1252-3p, hsa-miR-125b-5p, hsa-miR-1266-3p,
hsa-miR-1273h-5p, hsa-miR-1275, hsa-miR-128-3p, hsa-miR-1294, hsa-miR-1301-3p, hsa-miR-1306-5p, hsa-miR-130b-3p, hsa-miR-1324, hsa-miR-134-5p, hsa-miR-1343-5p, hsa-miR-139-3p, hsa-miR-140-3p, hsa-miR-149-3p, hsa-miR-153-5p, hsa-miR-155-5p, hsa-miR-15a-5p, hsa-miR-15b-5p, hsa-miR-16-5p, hsa-miR-17-5p, hsa-miR-1827, hsa-miR-183-5p, hsa-miR-185-3p, hsa-miR-186-5p, hsa-miR-18a-3p, hsa-miR-1913,
hsa-miR-1915-3p, hsa-miR-192-5p, hsa-miR-193b-3p, hsa-miR-195-5p, hsa-miR-196b-5p, hsa-miR-202-3p, hsa-miR-20a-5p, hsa-miR-20b-5p, hsa-miR-215-5p, hsa-miR-216a-3p, hsa-miR-218-5p, hsa-miR-221-5p, hsa-miR-222-3p, hsa-miR-25-5p, hsa-miR-27a-3p, hsa-miR-296-3p, hsa-miR-302a-5p, hsa-miR-30b-3p, hsa-miR-30c-1-3p, hsa-miR-30c-5p, hsa-miR-3118, hsa-miR-3119, hsa-miR-3120-5p, hsa-miR-3121-3p, hsa-miR-3126-5p,
hsa-miR-3127-3p, hsa-miR-3136-3p, hsa-miR-3136-5p, hsa-miR-3138, hsa-miR-3147, hsa-miR-3150a-3p, hsa-miR-3151-5p, hsa-miR-3153, hsa-miR-3158-3p, hsa-miR-3166, hsa-miR-3175, hsa-miR-3180, hsa-miR-3180-3p, hsa-miR-3184-5p, hsa-miR-3189-5p, hsa-miR-3196, hsa-miR-320a-3p, hsa-miR-320b, hsa-miR-320c, hsa-miR-320d, hsa-miR-324-3p, hsa-miR-328-5p, hsa-miR-335-5p, hsa-miR-339-5p, hsa-miR-33a-3p,
hsa-miR-33b-3p, hsa-miR-346, hsa-miR-34a-5p, hsa-miR-34c-5p, hsa-miR-3616-3p, hsa-miR-3616-5p, hsa-miR-3622a-5p, hsa-miR-3646, hsa-miR-3681-3p, hsa-miR-3689a-3p, hsa-miR-3689b-3p, hsa-miR-3689c, hsa-miR-3692-3p, hsa-miR-3714, hsa-miR-374c-3p, hsa-miR-377-3p, hsa-miR-381-5p, hsa-miR-3915, hsa-miR-3928-3p, hsa-miR-3960, hsa-miR-423-5p, hsa-miR-424-5p, hsa-miR-4252, hsa-miR-4253, hsa-miR-4260,
hsa-miR-4269, hsa-miR-4278, hsa-miR-4282, hsa-miR-4283, hsa-miR-4287, hsa-miR-4292, hsa-miR-4300, hsa-miR-4318, hsa-miR-4321, hsa-miR-4327, hsa-miR-4429, hsa-miR-4433a-3p, hsa-miR-4436b-3p, hsa-miR-4439, hsa-miR-4446-5p, hsa-miR-4447, hsa-miR-4456, hsa-miR-4458, hsa-miR-4466, hsa-miR-4467, hsa-miR-4468, hsa-miR-4469, hsa-miR-4472, hsa-miR-4486, hsa-miR-4489,
hsa-miR-4492, hsa-miR-4498, hsa-miR-449a, hsa-miR-449b-5p, hsa-miR-4500, hsa-miR-4505, hsa-miR-4510, hsa-miR-4513, hsa-miR-452-3p, hsa-miR-4525, hsa-miR-4534, hsa-miR-4537, hsa-miR-455-3p, hsa-miR-455-5p, hsa-miR-4632-5p, hsa-miR-4635, hsa-miR-4651, hsa-miR-4660, hsa-miR-4665-5p, hsa-miR-4667-5p, hsa-miR-4685-3p, hsa-miR-4689, hsa-miR-4700-5p, hsa-miR-4706, hsa-miR-4721,
hsa-miR-4722-5p, hsa-miR-4723-5p, hsa-miR-4725-5p, hsa-miR-4726-3p, hsa-miR-4728-5p, hsa-miR-4731-5p, hsa-miR-4737, hsa-miR-4738-3p, hsa-miR-4746-3p, hsa-miR-4749-5p, hsa-miR-4757-5p, hsa-miR-4758-3p, hsa-miR-4761-3p, hsa-miR-4762-5p, hsa-miR-4763-3p, hsa-miR-4768-3p, hsa-miR-4775, hsa-miR-4786-5p, hsa-miR-4793-5p, hsa-miR-4794, hsa-miR-4795-5p, hsa-miR-4796-3p, hsa-miR-4800-5p, hsa-miR-486-3p, hsa-miR-494-3p,
hsa-miR-497-3p, hsa-miR-497-5p, hsa-miR-5001-5p, hsa-miR-5010-5p, hsa-miR-504-5p, hsa-miR-5047, hsa-miR-510-3p, hsa-miR-515-3p, hsa-miR-5186, hsa-miR-5197-3p, hsa-miR-519d-3p, hsa-miR-519d-5p, hsa-miR-519e-3p, hsa-miR-520d-5p, hsa-miR-520g-3p, hsa-miR-520h, hsa-miR-524-5p, hsa-miR-526b-3p, hsa-miR-541-3p, hsa-miR-548aa, hsa-miR-548ap-3p, hsa-miR-548t-3p, hsa-miR-552-5p, hsa-miR-5584-5p, hsa-miR-5591-5p,
hsa-miR-5698, hsa-miR-5699-5p, hsa-miR-570-3p, hsa-miR-573, hsa-miR-5787, hsa-miR-590-3p, hsa-miR-597-3p, hsa-miR-605-3p, hsa-miR-605-5p, hsa-miR-6072, hsa-miR-608, hsa-miR-6090, hsa-miR-6127, hsa-miR-6129, hsa-miR-6130, hsa-miR-6132, hsa-miR-6133, hsa-miR-6134, hsa-miR-615-3p, hsa-miR-625-5p, hsa-miR-646, hsa-miR-6499-3p, hsa-miR-6502-3p, hsa-miR-6511a-3p, hsa-miR-6511b-3p,
hsa-miR-6512-3p, hsa-miR-6516-5p, hsa-miR-654-5p, hsa-miR-664a-5p, hsa-miR-6715b-5p, hsa-miR-6720-5p, hsa-miR-6726-5p, hsa-miR-6729-3p, hsa-miR-6731-5p, hsa-miR-6733-5p, hsa-miR-6735-5p, hsa-miR-6739-5p, hsa-miR-6741-5p, hsa-miR-6744-3p, hsa-miR-6748-5p, hsa-miR-675-5p, hsa-miR-6756-3p, hsa-miR-6756-5p, hsa-miR-6759-5p, hsa-miR-6763-5p, hsa-miR-6764-5p, hsa-miR-6766-5p, hsa-miR-6768-5p, hsa-miR-6769a-5p, hsa-miR-6769b-5p,
hsa-miR-6778-5p, hsa-miR-6779-5p, hsa-miR-6780a-5p, hsa-miR-6782-5p, hsa-miR-6784-3p, hsa-miR-6785-5p, hsa-miR-6789-5p, hsa-miR-6791-5p, hsa-miR-6793-5p, hsa-miR-6795-5p, hsa-miR-6808-5p, hsa-miR-6811-3p, hsa-miR-6816-5p, hsa-miR-6824-5p, hsa-miR-6825-5p, hsa-miR-6827-5p, hsa-miR-6828-5p, hsa-miR-6832-3p, hsa-miR-6834-5p, hsa-miR-6836-5p, hsa-miR-6838-5p, hsa-miR-6840-3p, hsa-miR-6849-3p, hsa-miR-6853-3p, hsa-miR-6855-3p,
hsa-miR-6857-3p, hsa-miR-6858-5p, hsa-miR-6862-3p, hsa-miR-6862-5p, hsa-miR-6867-3p, hsa-miR-6870-5p, hsa-miR-6871-5p, hsa-miR-6873-5p, hsa-miR-6875-5p, hsa-miR-6878-3p, hsa-miR-6879-5p, hsa-miR-6883-5p, hsa-miR-6884-3p, hsa-miR-6885-5p, hsa-miR-6887-5p, hsa-miR-6888-3p, hsa-miR-6888-5p, hsa-miR-6891-3p, hsa-miR-6893-5p, hsa-miR-7106-5p, hsa-miR-7109-5p, hsa-miR-711, hsa-miR-7111-5p, hsa-miR-7113-3p, hsa-miR-7114-5p,
hsa-miR-7155-3p, hsa-miR-7156-3p, hsa-miR-744-5p, hsa-miR-760, hsa-miR-762, hsa-miR-766-3p, hsa-miR-766-5p, hsa-miR-7706, hsa-miR-7843-5p, hsa-miR-7845-5p, hsa-miR-7854-3p, hsa-miR-7855-5p, hsa-miR-8072, hsa-miR-8073, hsa-miR-8082, hsa-miR-8085, hsa-miR-8089, hsa-miR-8485, hsa-miR-877-5p, hsa-miR-885-5p, hsa-miR-9-3p, hsa-miR-9-5p, hsa-miR-920, hsa-miR-92a-1-5p, hsa-miR-92a-2-5p,
hsa-miR-92a-3p, hsa-miR-92b-3p, hsa-miR-93-3p, hsa-miR-93-5p, hsa-miR-939-3p, hsa-miR-939-5p, hsa-miR-940, hsa-miR-98-5p
